cellular response to lipopolysaccharide
Macaca mulatta, Gene Ontology annotations

Any process that results in a change in state or activity of a cell (in terms of movement, secretion, enzyme production, gene expression, etc.) as a result of a lipopolysaccharide stimulus; lipopolysaccharide is a major component of the cell wall of gram-negative bacteria.

Identifier: GO:0071222
Synonyms: cellular response to LPS
Parent terms: is a response to lipopolysaccharide; is a cellular response to molecule of bacterial origin; is a cellular response to lipid; is a cellular response to oxygen-containing compound
Child terms with annotated genes: lipopolysaccharide-mediated signaling pathway (18); tolerance induction to lipopolysaccharide (2)
Aspect: biological process
Evidence codes: IBA biological aspect of ancestor; IEA electronic annotation; ISS sequence or structural similarity

Genes annotated directly (3):
- CD180 (CD180 molecule): involved in, IEA; IBA
- IL18 (interleukin 18): involved in, IEA; IBA
- NFKBIL1 (NFKB inhibitor like 1): involved in, IEA; ISS

Genes annotated directly: involved in, IEA (57):
ABCA1, ACOD1, ADAM9, AKAP8, ANKRD1, AXL, BCL10, CACTIN, CCR5, CD200, CDC73, CHMP5, CTR9, CTSG, CX3CR1, DAB2IP, GFI1, HAVCR2, HMGB2, IL10, LBP, LDOC1, MALT1, MMP8, NFKB1,
NLRP3, NLRP7, NOD2, NR1D1, NR1H3, NR1H4, NUGGC, NXPE3, PAF1, PDCD4, PLAA, PLSCR3, PLSCR4, PPM1E, PYCARD, RARA, RHOA, SBNO2, SERPINE1, STAP1, TICAM1, TLR4, TNFAIP3, TNFRSF1A, TNFRSF1B,
TNFSF4, TRIM41, VIM, WNT5A, XBP1, ZC3H12A, ZFP36

Genes annotated directly: involved in, IBA (19):
- CCL27 (C-C motif chemokine ligand 27)
- CCL28 (C-C motif chemokine ligand 28)
- CXCL10 (C-X-C motif chemokine ligand 10)
- CXCL13 (C-X-C motif chemokine ligand 13)
- CXCL9 (C-X-C motif chemokine ligand 9)
- IL1A (interleukin 1 alpha)
- IL1B (interleukin 1 beta)
- IL36A (interleukin 36 alpha)
- IL36B (interleukin 36 beta)
- IL36G (interleukin 36 gamma)
- IL36RN (interleukin 36 receptor antagonist)
- IL37 (interleukin 37)
- IL38 (interleukin 38)
- LOC701946 (C-X-C motif chemokine 5)
- NFKBIB (NFKB inhibitor beta)
- PF4 (platelet factor 4)
- PF4V1 (platelet factor 4 variant 1)
- PPBP (pro-platelet basic protein)
- TNIP1 (TNFAIP3 interacting protein 1)

Genes annotated directly: involved in, IBA; IEA (8):
TNIP3 CD14 LY96 RELA CXCL6 TNIP2 CXCL8 SHPK

Further genes annotated to more specific terms (13):
TRAF6 STAT1 IRAK1 IRAK2 IRAK3 CD6 IRAK4 JAK2 MTDH PLCG2 SPI1 BPI GSK3B
